Cell type: Cytotoxic monocyte, Brain, Glioma
Species: Mus musculus
Database: CellMarker 2.0
Papers: Single-cell RNA sequencing reveals functional heterogeneity of glioma-associated brain macrophages. Nature communications 2021 (PMID 33608526)
Tissue: Brain
Condition: Glioma

Marker genes (2):
- Ly6c2 (lymphocyte antigen 6 family memberC2): experiment (PMID 33608526)
- Ccr2 (C-C motif chemokine receptor 2): experiment (PMID 33608526)
